# hsa-miR-574-3p

Organism: Homo sapiens
Source: Enrichr library TargetScan microRNA 2017
Set type: predicted targets of a microRNA
Resource: http://www.targetscan.org/

Genes (431):
ABLIM2, ACBD7, ACVR1B, ACVR2B, ADAMTS17, ADAMTS2, AFAP1L1, AFDN, AGPAT4, AIMP1, AKT2, AMOTL1, ANKRD27, ANKS1B, ANO7, ANXA2, ARFGAP1, ARFGEF2, ARHGEF4, ARK2N, ASPNAT, ATF6, ATF7, ATG9B, ATMIN,
ATP11A, ATP2A2, ATP2B3, ATXN1, B4GALT5, BACE1, BAHCC1, BCAP31, BCAT1, BIRC5, BMP3, BMP8A, BMPR2, BNC2, BOK, BSN, BTBD7, BTG3, C14orf119, CABP7, CACNG4, CAMK2A, CAMK2B, CARM1, CASK,
CASZ1, CBFA2T3, CBX8, CCDC137, CCDC39, CD274, CDC123, CDHR3, CDK20, CEP44, CFLAR, CHD2, CHST12, CHST15, CLHC1, CLRN3, CLTC, CNTNAP2, COL4A4, COL7A1, CORO2A, COX19, COXFA4L2, CPLX2, CREB5,
CSDC2, CSE1L, CTDSP1, CUL2, CUX1, CYTH3, DAB2IP, DCAF5, DCBLD2, DCDC1, DCP1A, DCUN1D2, DCUN1D5, DDHD1, DDX51, DEAF1, DHDDS, DIDO1, DKK3, DLG2, DMP1, DNAH11, DNAJC11, DNAJC16, DNAJC27,
DOK6, DPF3, DPYSL2, DPYSL3, EDC3, EGFR, ELL2, EML1, ENDOD1, ENSA, EP300, EPHA8, EPHB3, ERC2, ERG, ERLIN2, EXOC3, FADS1, FAM13B, FAM219B, FARP1, FBXL5, FBXO10, FBXO34, FBXW9,
FCSK, FERMT1, FHL1, FNBP1, FOSL2, FOXK1, FUS, GABBR1, GABBR2, GABRA4, GALC, GALNT6, GAS2L1, GAS2L2, GATAD2A, GJB4, GLIPR2, GNAQ, GNG7, GPER1, GPR20, GPRIN1, GRIA4, GSTA4, GTF2E2,
HBS1L, HDAC4, HDAC7, HEG1, HES2, HINFP, HIP1, HIPK2, HOXA5, HPSE2, HRH4, HTR7, IER3, IFNLR1, IFT74, IL2RB, IL6, ING5, INKA2, IRF4, JRK, KCMF1, KCNJ12, KCNJ5, KCNK10,
KCNT1, KCTD10, KCTD7, KIAA1549, KITLG, KLF12, KLF13, KLHDC7B, KLHL3, KXD1, LARP1, LAT, LCMT2, LEP, LHFPL3, LINC01587, LRATD2, LRRC23, LSAMP, LYRM2, MADD, MAGEA3, MAGEA6, MAP1B, MAPK11,
MBP, MCC, MCTP2, MESD, MGLL, MGRN1, MIMS1, MMP16, MMP24, MMP3, MNT, MTM1, MTSS2, MTUS2, MYLK4, MYT1, NADK, NAP1L4, NCAM1, NDST1, NETO1, NEURL1B, NF2, NIPA1, NKD1,
NKG7, NR2C2, NRIP3, NT5DC1, NTAQ1, NXN, OSMR, OTUD7B, OTULIN, P2RY8, PACS1, PADI1, PAFAH1B2, PANX2, PCBP3, PCDH1, PCDH11Y, PCGF3, PDE7B, PDK3, PEAK1, PELI1, PHF19, PHF2, PHIP,
PIM3, PKHD1, PLCXD3, PLD6, PLEKHG1, PLOD2, PLP1, PLS3, PLVAP, PLXNA2, PMEPA1, PMP22, PNOC, POFUT2, POLR2E, POLR2L, POLR3H, PPARGC1B, PPP1R3G, PRDM16, PRICKLE2, PRKCH, PRMT1, PRR14L, PRRC2B,
PRRG1, PSAP, PSD3, PTAFR, PTGER3, PTP4A2, PTPRE, PTTG1IP, PXDC1, QSOX2, RAC1, RAD51AP1, RASAL2, RASL10B, RAX, RBM38, RGS3, RNF19A, RORA, RPL27A, RPL28, RPRD1A, RPRD1B, RTL6, RXRA,
SAMD4A, SAP18, SBF1, SBNO1, SFMBT2, SGMS2, SHROOM3, SIGLEC15, SLAMF7, SLC16A14, SLC25A4, SLC25A42, SLC2A11, SLC38A12, SLC39A3, SLC41A3, SLC6A12, SLC6A3, SLFN13, SLFN5, SLMAP, SMIM12, SMIM8, SNCB, SNN,
SNRK, SOCS4, SOHLH1, SOX6, SPATA2L, SPATA6L, SPEF1, SPEG, SPIRE1, SPOCK2, SPRR2G, SPTLC2, SRF, SSX1, SSX2, SSX2B, SSX3, SSX4, SSX4B, SSX5, SSX7, ST8SIA1, STC1, STEAP3, STRBP,
STRN3, STX16, STX1B, SUN1, SWAP70, SYK, SYNJ2BP, SYNPO2, SZT2, TAFA5, TBKBP1, TEAD3, TET3, TEX2, THBD, TKFC, TLNRD1, TMC7, TMCC1, TMED3, TMEM120A, TMEM132D, TMEM170B, TMEM181, TMEM186,
TMEM233, TMEM236, TMEM266, TMEM9, TMPRSS11D, TNS1, TOMM20, TP53TG3, TP53TG3B, TPCN1, TPM3, TPRX1, TRAK1, TRAM2, TRPC4AP, TRRAP, TSHZ2, TSNAX, TUBB1, UBR1, UBXN7, USP31, USP45, USP46, USP47,
USP6NL, VGLL4, VPS4A, VRTN, VSTM4, WASHC4, WDR82, WIPI2, WNT5A, WNT7B, WWC1, WWTR1, ZBTB18, ZBTB34, ZBTB47, ZBTB5, ZCCHC14, ZDHHC18, ZEB1, ZMIZ2, ZNF10, ZNF175, ZNF395, ZNF496, ZNF555,
ZNF585B, ZNF598, ZNF652, ZSWIM5, ZXDB, ZYG11A
